Organism: Homo sapiens
Source: ChEA3 tissue library, colon
Content: genes co-expressed with the factor in samples of this tissue

Co-expressed genes (300):
OR7E47P, PAMR1, MXRA8, OLFML1, PODN, GLT8D2, ECM1, PLAT, MSC, ACKR3, PCDH18, WNT5B, MRC2, WFDC1, CD248, TMEM119, CAVIN3, PITX1, NSG1, ITGA8, TRPA1, FIBIN, MRGPRF, NKX2-3, CYGB,
COL6A1, TBX2, P3H2, KCNH1, NETO1, TCF21, LYPD1, F3, BDKRB1, ADAMTS19, LCE2A, RECK, SPON2, RIPOR3, FSTL1, EFEMP2, SYPL2, HSPA2, ADAMTS5, LCE2B, RTL3, IGFBP7, COL1A1, CHRM2, LCE2C,
THY1, PLPP3, COL1A2, LOXL2, GFRA1, COLEC10, LRRC15, EMILIN1, PTGS1, STMN1P2, CPZ, FOXL1, VAT1L, HIGD1AP11, PRR16, CSF1, LHFPL6, PLPP4, SDC2, PTGER1, LOC102723475, COL12A1, PCSK6, FAM20C, SLC14A1,
TPM2, ANGPT1, AC004129.7, SELENOM, CLEC11A, HGF, MOXD1, TSPAN4, HBBP1, INMT, ANTXR1, LCE4A, DENND2B, LBH, GPR176, C1QTNF5, FOXF2, CMKLR1, PSG5, TMEM176A, MMP2, LOXL1, SAMD11, MASP1, ADAMTS1,
CTSK, PLAU, TMTC1, SCUBE1, SGCE, PDCD1LG2, SPARC, KRTAP17-1, TP53I11, IL15RA, PDCL2P2, PMP22, SHISAL1, SERPINH1, MGARP, IRAG1, HS3ST3A1, COL6A2, SYDE1, CD44, COL16A1, PDGFRB, LGALS1, B3GNT9, COL5A1,
BMERB1, TSHZ3, HIC1, CNRIP1, COPZ2, VASN, MFGE8, IGDCC4, FZD8, SVEP1, DAAM2, CLMP, NTF3, RRAS, NRSN2, NNMT, COL6A3, TGFB1I1, PDLIM4, GBX2, C1R, KRTAP1-5, DKK3, DLL4, COL5A2,
CBLN2, TRBV26OR9-2, MYOZ1, FBLN5, EVC, BPGM, FNDC1, LPAR1, RP11-736N17.9, PRRX2, WNT5A, PDGFRA, TMEM176B, ARSI, RTL8B, ARMC9, NME4, ACTA2, TCEAL9, RAB34, NEXN, SH3RF3, SCN3A, GGT5, IGFBP5,
NCKAP5, LRRC17, PCDHB7, JAM3, CTC-260E6.2, SCARF2, TSPYL5, CERCAM, COL11A1, ECEL1P2, TMEM158, TSPAN2, IKBIP, RFTN1, TEAD3, SYNGR1, MARCHF4, PCOLCE, TM9SF1, C1orf198, PLD3, ZNF469, CCDC107, KRT34, PDE1C,
SPOCD1, CHAC1, DAPK3, C8orf88, ADAMTS12, MT1L, PTN, HOXB2, HS3ST5, LRRN4CL, ESPNL, PDLIM7, RUSC2, SALL1, CTSC, STOM, ANGPTL2, C11orf24, CHL1, TWSG1, SLC2A10, SLC16A2, ITGA1, PDGFC, SAMD14,
PDGFD, UCN2, MYOCD, CPED1, BMP2, PIP4P2, C1QTNF2, SRPRA, RTN4, ADGRA2, CSGALNACT2, FSTL3, FILIP1L, CSDC2, SEC31A, CAPZB, MFAP4, COL4A6, RDH10, RTL8C, PALLD, OLFML3, TCEAL3, PTGER2, BOC,
ACVR1, MEF2D, FGF7, IFFO1, STK32B, MAGEH1, MICU3, RP11-298A10.2, SPART, CD99, SPSB1, CLEC3B, MYL9, GSTM1, KRTCAP2, FGFR1, TMEM26, RABAC1, RP11-599B13.6, ABI3, FKBP7, GRIA4, TYROBP, RP11-217F16.1, KISS1,
ZSWIM4, GPSM1, MUSK, RBM42, P2RY6, SERPINB8, FMOD, FZD2, ALPK2, MRAS, ANXA6, EVA1A, TMEM11, KIRREL1, IGFBP6, ABHD4, DCN, MMP14, SGCB, POLR3GL, SSR3, GPC6, UMODL1, COL8A2, TIMM10B

Transcription factor: FOXF1 (forkhead box F1)
